Organism: Homo sapiens
Source: Enrichr library Orphanet Augmented 2021
Set type: genes associated with a disease
Resource: http://www.orphadata.org/

Genes (101):
ACTN4, ADRM1, AKT1, AP2A1, ARFGAP1, B4GALT7, BRAT1, BTBD2, CCDC102A, CD151, CEP131, CHLSN, CHMP1A, CORO1B, CPSF1, DAPK3, DDX54, EEF1D, EXOC7, FAAP100, FAM234A, FBXW5, FLII, FLNA, FLYWCH1,
GIPC1, GPAA1, GPS1, HGS, HMG20B, INPPL1, INTS1, INTS11, JMJD8, LMF2, LRRC45, LZTS2, MAN1B1, MBD3, MYH9, MYO1C, NCLN, NELFB, NPLOC4, NUBP2, OGFOD3, P3H4, PAK4, PCNX3, PFKL,
PGAP6, PIEZO1, PIGQ, PLEC, PLOD1, PPP1R16A, PPP1R37, PRKCSH, PTDSS2, PYGB, RAB1B, RABL6, RANGAP1, RARG, RFNG, RHOT2, RIC8A, RNF215, RNF40, RPS6KA4, RPUSD1, SCRIB, SCYL1, SDF4, SEPTIN9,
SH3GL1, SHARPIN, SHC1, SLC2A4RG, SLC38A10, SLC38A12, SLC39A13, SLC4A2, SLC52A2, SLC75A1, SPNS1, STRN4, TAF6, TBC1D9B, TBL3, TELO2, TIGD5, TMEM115, TMEM129, TRAF7, TSPAN4, UNC45A, XYLT2, YIPF2, ZFTRAF1,
ZNF598

Set: Spondylo-ocular syndrome ORPHA:85194
